Set: CDC37
Species: Homo sapiens
Database: Harmonizome dataset Pathway Commons Protein-Protein Interactions
Description: cell division cycle 37. The protein encoded by this gene is highly similar to Cdc 37, a cell division cycle control protein of Sacchromyces cerevisiae. This protein is a molecular chaperone with specific function in cell signal transduction. It has been shown to form complex with Hsp90 and a variety of protein kinases including CDK4, CDK6, SRC, RAF-1, MOK, as well as eIF2 alpha kinases. It is thought to play a critical role in directing Hsp90 to its target kinases. [provided by RefSeq, Jul 2008] (NCBI Entrez Gene Database, 11140)
Link: http://www.ncbi.nlm.nih.gov/gene/11140
Set type: interacting protein
Association: protein-protein associations from low-throughput or high-throughput protein-protein interaction data
Measurement: association by data aggregation

Genes (1057):
PDHB, IKBKB, BLOC1S5, VAV3, PSEN1, MRPS34, ATAD3C, AP2B1, PLAA, ZNF205, ERBB2, RPS7, SQOR, PRSS1, FGF6, ACSL3, GAB1, USP12, NIBAN1, IARS1, NBR1, PHLDB3, GNA13, SNRNP200, SYNE2,
XPO1, RHOBTB2, FGFR2, RAF1, PHB1, MRPS27, PPP6R3, DDB1, GNAI2, HACL2, PRDX1, G3BP1, VDAC2, TMOD4, SLC25A3, H1-1, RPS6KA1, ATAD3A, EIF2AK4, ABCD1, BRK1, CNTRL, MYLK4, PSMC3, HADHB,
ATP1A1, LRRC8C, CYP2C9, IGHG4, FGF9, RANBP1, DDR2, TMX1, RGS11, ALS2, DNAJB6, VAPA, SSBP3, NCKAP1, NCSTN, DDX17, WDR77, CRYM, USP11, VARS1, GNB4, VBP1, RHOA, RBBP4, LANCL1,
DIP2B, FGF2, PRKDC, ESYT1, TARS1, YME1L1, FCGR3A, ATP2B4, HNRNPUL1, ACLY, XRCC4, PARS2, CILK1, KIF5C, LAT2, GFPT1, DNAJC9, FGF17, ILKAP, RPS2, CAB39, CHUK, ATG13, RPS11, KERA,
RAD23A, IRAK1, SUMO2, TNFRSF14, CALD1, RAC1, RASSF1, KLHDC10, MRPS22, SGK1, RAE1, RPL22, PSMC5, TUBB4B, TERF2, MATR3, SMARCA4, FKBP5, CNOT11, MLLT1, HLA-A, TUBB, PRKCI, MRPL38, TIMM50,
SART3, PPP5C, PTCD3, ASPH, ZNF235, KDELR2, CORO7, DNAJB11, LRRFIP1, TRAP1, KIFBP, VAV2, PPA2, DHCR24, RANBP2, CSNK2A1, PRMT1, GFPT2, CEP97, CKAP4, DNM2, EIF2AK1, PSMD7, STRN4, MAP3K3,
OAT, NUDCD3, RUVBL2, AFF1, KLC1, PINK1, TRAF2, IPO5, NDUFS1, VPS35, ACTN4, CDK10, CDK1, LRRK2, ANXA2, CCNT1, COQ8A, IGLC6, ABL2, LGALS3BP, ARHGEF7, TNFAIP2, FCGR2A, OGFR, EGLN1,
TUBAL3, EEF1A2, DLST, ERGIC3, NOC4L, OTULINL, MRPS23, SLITRK6, PDRG1, PLEC, ZC3H12A, DNAJC7, MCCC2, IKBKG, SLC25A1, IKBIP, APOE, LRRK1, EEF1D, XPO6, YWHAQ, YWHAB, PHB2, SSBP1, PCBP2,
USP9X, KLHL31, PSME1, APEH, ULK1, ATP6V1A, YWHAH, RPS15A, FDFT1, DEAF1, KTN1, DYNC1LI2, BAG3, GNB3, MTA2, DCTN2, BAG2, CCDC117, XRCC6, TMPO, TUT1, ACAD11, PHLDA1, RB1CC1, RPS13,
ATL3, EPPK1, ZNF587, ZNF610, GABARAPL2, EIF4A1, ATP6V1H, TIE1, LMAN2, MRPL28, HSPB1, SAV1, CREB1, GLDC, KL, MAVS, KIF11, CHI3L1, COX11, HSPA4, HNRNPM, ZNF334, PSMD12, CDK11A, F7,
NSF, NIPSNAP2, CD86, CDK4, TRAF6, NUP98, NRAS, HLA-B, GNAI3, MOGS, TPM1, PRKAB1, LARP7, VIM, EIF1B, RYK, PRKAG1, LRRC40, USP49, SLC25A12, RPLP0, AZI2, NOMO1, HSP90AB1, B2M,
PSMC6, FER, GMPS, TUFM, HBB, EPDR1, AKT1, CHEK1, CKS1B, ATP6V1B2, CLGN, STIP1, CNOT3, DNAJA2, FGFR3, ATAD1, PSMD6, NYNRIN, MOB1B, HACD3, NRDC, FOXM1, CDC45, SH3BP1, STK4,
RASSF6, UBASH3B, PPP2CA, SNW1, FBXW4, PLK1, MOB4, ACTG2, LLGL2, ERLIN1, BUB3, SDHA, NLRP12, PYGL, NOS3, KIF5B, XPO7, ACTG1, TNPO1, GRK5, MOS, MRPS25, SARS2, STK36, EMD,
CSNK2A2, HNRNPA2B1, FGF22, IGLC3, PITX2, ATP2A3, CDK9, BRAF, CDK2, CCT6A, GNB1, RNF32, LLGL1, CTTN, NEK6, TFRC, MAP1S, SIKE1, IKBKE, PDPK1, PDCD2, CSNK1A1, CAMK2D, ULK3, LAT,
CAND1, INPP5K, SEC61A1, NDUFA5, CCT8, USP7, CPT1A, SMARCB1, PSMD1, ZNF667, COPB1, RPS6KA6, MTOR, MAP3K7, CAPN2, COPE, TIMM21, PSMD11, RPS6KA2, PLS1, SCCPDH, PRKCD, PKP2, ZMYM2, STAMBPL1,
CCT7, DNAJB8, MGST1, MRPS9, ATP2B3, HARS1, FKBP4, MRPS17, PPT1, DPCD, CARD9, TSSK6, PABPC1, GCH1, CACYBP, GRB2, PSMD2, ATXN10, GRK2, TESK2, COPG1, IMPDH2, EEF1G, FGF4, ZRANB2,
DCTN1, IPO8, STK11, ALDH18A1, HSP90AB4P, TCP1, MAP3K11, DNM3, TBKBP1, DPF1, LRPPRC, MAPK3, TP53BP1, PARD6B, XPO4, HEXIM2, IGKV1-5, TRIM24, PIK3R2, GTF3C1, MCM2, HSPA2, PCBP1, CYRIA, RAD54L2,
COPA, FYN, SUN2, TERF1, PPP2CB, FGFR1OP2, LCP1, WDR48, PPP1CA, DNM1L, NCKAP1L, SYK, KRT73, NUCLEOLIN, FGF8, RIPK1, NAP1L4, HNRNPD, CDK6, RBBP7, RNPEP, UPF1, IFIT3, YWHAG, KSR2,
TANK, DNAJA1, CBL, USP46, PRAM1, HNRNPR, MAP3K1, THEM6, SMYD2, PRDX4, ERLIN2, HSP90B1, KRT4, MAPK1, COLGALT1, TUBB1, RPS6KA4, COPG2, HRAS, TFIP11, IFIT5, EEF1A1, SLC25A13, LSM7, PDCD6IP,
HSP90AA2P, CNOT6, WDR70, ZWILCH, CYFIP2, ZNF569, SCRIB, SERPINH1, CRNN, NEFM, POTEKP, PLCG2, CYFIP1, PPP2R1B, MICU1, IQSEC1, ACTN2, STRIP1, NR1I3, SQSTM1, IMMT, LOXL4, NPR2, SAFB2, IGHG1,
S100A10, FGF1, ENPP1, ILK, NCAPG, PLOD1, TUBA4A, ANXA1, GIGYF2, TEC, STRADB, TPP1, ZBTB20, DNAJB1, TARDBP, AGO1, FGF23, SLC25A6, QARS, RPS16, SKP1, AP1B1, GART, A2M, SSR1,
VAV1, SKIC8, MYH9, KPNB1, ALDH2, AP1M2, STK3, SMARCC1, IGKC, AGO2, FGF16, SDF2, MATK, TUBA1A, CLTC, PRR4, H1-6, DHX15, WASHC5, PPP1CB, IDH1, PRMT5, NUP155, MAK, ULK2,
SLC1A5, EXOSC1, ITK, NUP50, MLLT3, OPLAH, PRKACA, PRDX2, PRKAG2, EIF3D, SLC3A2, SRC, TOMM34, APP, NPEPPS, PFKP, DCXR, TAB3, TEDC1, HSP90AA1, PYCR3, UQCRC2, HEXIM1, CCT5, NQO2,
CDK7, PLS3, PRPF8, FCGR1A, FGFR4, GNAT3, MSH2, MZT2B, FTSJ1, GTF2IRD2, TMEM160, MICU2, GNAL, STRADA, SCYL1, AR, AP2A1, HSPA9, ATP2A1, BAG6, PRR14L, TRMT2A, FBXO38, PKDREJ, CDK13,
LMNA, LPCAT1, DNAJB2, SOS1, CHORDC1, TUBB2B, MRPS18B, MRPS28, AMHR2, PABPC4, SERPINB8, ATP1A2, EIF3F, BTBD10, MAP2K2, ALDH1L2, FGF7, SACK1H, CENPF, MACROH2A2, STAT3, DPYSL2, LIMK2, IGHG2, FKBPL,
AGPAT5, PFDN2, SEC63, TECR, CAPZB, CEP78, BCR, FKBP6, ZGPAT, PLCG1, S100A8, IDH3A, SAFB, YES1, CD80, GNB2, ATP2B1, FAF2, NTRK1, ZMPSTE24, RBBP6, PSMD14, NUP62, ELK3, ELAVL3,
USP15, RASSF5, CTPS1, CCT3, CAB39L, EIF3B, GRAP2, ABHD10, CAT, TUBA1B, BABAM2, RAPGEF2, EIF4A2, PDZK1, HSPA8, DYNC1I2, ATG12, ATP2B2, ELMO2, AIP, ADK, ATP4A, LONP1, CTNND1, DYNC1H1,
HNRNPAB, MOB1A, RASSF2, IGHG3, PIK3R1, BZW2, PON2, SESTD1, STRN3, PPP2R2D, HLA-H, TNPO2, HSPD1, SURF4, ERBB3, TUBB4A, OGDH, PLIN3, BTK, TUBB8, S100A16, MCM6, FGFR1, SLMAP, IRAK2,
RPS18, TSNAX, ATP2A2, TBK1, OGA, MAPK7, CSTF3, ERRFI1, POLD1, PABPC3, TARS2, CTPS2, PAICS, PARD6G, KHNYN, DARS1, RELA, CPSF6, DMWD, C12orf76, AURKA, GNA12, SMYD3, CKS2, GTF3C3,
CDK5, PDHA1, HSP90AB2P, HSPA1B, CLK3, P4HA2, WASF2, MARK2, ZC3H12C, ATP5F1C, NPM1, CDC37L1, PFKL, STT3A, CFLAR, ATG7, PRKAA2, ACTN3, WDR13, RPAP3, IRS4, CNOT10, YWHAE, FLII, PPP2R2A,
ACTN1, SGPL1, GAB2, PRKACB, KRAS, RASSF4, GLRX3, RADX, UBE2I, NFRKB, KEAP1, M6PR, TAB1, RPL30, ARHGAP4, CBX3, GARS1, OSBPL8, MRPS26, DNM1, IGKV4-1, LCK, PRKAA1, FBXO6, VCP,
PTGES3, USP10, MAP2K1, ZBTB40, AHCY, DAPK3, ATP1A4, KCTD12, MAP3K15, HBS1L, SLC25A24, EIF2AK2, BAIAP2, EIF4G1, CANX, NOD1, RPL6, NUAK2, MUSK, RPL4, WDR6, IGLC2, WASF3, DNAAF2, UBA7,
SYNCRIP, ZNF843, SLC25A5, NR3C1, STK38L, MYO10, USP19, VAPB, RNH1, CHGA, FASN, NADSYN1, KIF23, VSX2, EXOC5, GCDH, MRPS14, EIF3H, ALB, PSMD3, CDK12, AFG3L2, MOK, ATP5F1B, YTHDF1,
RIF1, ANKRD49, S100A14, PPID, NUP153, SCFD2, ACACA, SRPRA, AKT3, SF3A1, ECSIT, PHLPP1, LPCAT2, POLR1E, RPS6KA3, IFIT2, AP2A2, HNRNPH1, KSR1, ANKMY2, NIPSNAP1, MARS1, AARS1, TRIP13, ARHGEF2,
UBE3C, CSDE1, AURKB, MOB2, IPO7, HADHA, LIMS1, MYO18A, PSKH2, TMEM33, SPTBN4, RPS3, KLB, CYRIB, LMNB1, PIK3CB, SLC39A7, ARAF, PSMC4, COPB2, NCOA5, TUBA1C, OLA1, PIK3R3, CEP43,
NUDC, EEF2, DNAJC10, HAT1, LCP2, ENGASE, TNK1, CUL4A, IGLC1, INA, SRM, TUBB3, LUC7L2, TTC4, CD3G, CCT4, YWHAZ, RRM1, CLNS1A, CD247, DBN1, RARS1, TRMT61B, PDIA6, UNC45A,
ACTBL2, TPR, DHCR7, IPO9, MYO1F, STRN, MAP1B, ABI2, CSE1L, CAP1, IQCB1, PDIK1L, GPC4, ITGB2, XPOT, CCNT2, EGFR, GNAS, PHGDH, CUL3, UBC, CC2D1A, AHSA1, LIMK1, PPP2R1A,
LMX1B, FAR1, EFTUD2, SUCLG2, CARS1, GALK1, ACP1, CCT2, EMILIN3, CDK15, CD28, CAPZA1, NSUN4, XRCC5, DFFA, FKBP8, FGF18, PML, OGDHL, MCM4, POLR2E, CUL5, MEF2B, AFF3, EIF4G3,
ESYT2, PPP1CC, COXFA4, SCAMP3, KARS1, HEATR3, CSNK1D, FASTKD5, RIPK3, DDOST, HSP90AA4P, NUMA1, AKT2, SYNE1, MASP1, MEPCE, CDK11B, MYO1E, CUL4B, NONO, PPHLN1, PLCE1, URI1, SFXN3, GRK3,
LARS1, FGF20, MKI67, GLMN, PTK2B, FGF5, TCEAL2, FGF19, PRDM1, HSPA5, WASF1, AIMP1, NR2C2, PIK3CA, MAP3K14, RASSF3, ZNF266, CUX1, SLC7A5, DUS3L, STUB1, GNAO1, DOCK8, KIF5A, DHX9,
KHSRP, DDX5, MYLK2, ABI1, HNRNPH2, EEF1A1P5, AP3B1, ATG4B, ACIN1, FGF3, TAB2, SLIRP, STK33, SNX5, GRB7, SEC23B, GTF2F1, C19orf44, FBXW2, MCMBP, TWNK, AIFM1, AFF4, AP2M1, GLG1,
WDR26, TMLHE, PRKAB2, PNPLA2, RPL8, OBSL1, ACOT8, CLPB, UBA1, ATP1A3, DDR1, TTC9C, STXBP2, FBL, NEK9, TXK, CDK3, SHC1, OSBP, LAGE3, TRIM28, FLNA, CTSB, ALAD, IDH2,
PSMD13, PHKB, FGF10, AASDHPPT, FBXL12, SUGT1, NDUFS2
